Gene set: Ganglioside GM3 (d18:0/12:0)
Species: Homo sapiens
Database: Harmonizome dataset HMDB Metabolites of Enzymes
Link: http://www.hmdb.ca/metabolites/HMDB11913
Set type: metabolite
Association: protein-metabolite associations by manual literature curation
Measurement: association by literature curation

Genes (39):
- CD1A (CD1a molecule)
- PIGH (phosphatidylinositol glycan anchor biosynthesis class H)
- GBA2 (glucosylceramidase beta 2)
- PLEKHA8 (pleckstrin homology domain containing A8)
- PIGP (phosphatidylinositol glycan anchor biosynthesis class P)
- CD1E (CD1e molecule)
- GLTPD2 (glycolipid transfer protein domain containing 2)
- CD1C (CD1c molecule)
- GBGT1 (globoside alpha-1,3-N-acetylgalactosaminyltransferase 1 (FORS blood group))
- PIGL (phosphatidylinositol glycan anchor biosynthesis class L)
- PIGU (phosphatidylinositol glycan anchor biosynthesis class U)
- CPTP (ceramide-1-phosphate transfer protein)
- PLEKHA8P1 (pleckstrin homology domain containing A8 pseudogene 1)
- PIGG (phosphatidylinositol glycan anchor biosynthesis class G (EMM blood group))
- GPAA1 (glycosylphosphatidylinositol anchor attachment 1)
- PIGS (phosphatidylinositol glycan anchor biosynthesis class S)
- PIGN (phosphatidylinositol glycan anchor biosynthesis class N)
- PIGY (phosphatidylinositol glycan anchor biosynthesis class Y)
- LBP (lipopolysaccharide binding protein)
- GLTP (glycolipid transfer protein)
- NPC2 (NPC intracellular cholesterol transporter 2)
- CD1D (CD1d molecule)
- PIGZ (phosphatidylinositol glycan anchor biosynthesis class Z (Gwada blood group))
- PIGC (phosphatidylinositol glycan anchor biosynthesis class C)
- PIGF (phosphatidylinositol glycan anchor biosynthesis class F)
- PIGV (phosphatidylinositol glycan anchor biosynthesis class V)
- PIGQ (phosphatidylinositol glycan anchor biosynthesis class Q)
- CD1B (CD1b molecule)
- GM2A (ganglioside GM2 activator)
- PIGO (phosphatidylinositol glycan anchor biosynthesis class O)
- PIGM (phosphatidylinositol glycan anchor biosynthesis class M)
- PIGK (phosphatidylinositol glycan anchor biosynthesis class K)
- PIGA (phosphatidylinositol glycan anchor biosynthesis class A)
- PIGB (phosphatidylinositol glycan anchor biosynthesis class B)
- PIGX (phosphatidylinositol glycan anchor biosynthesis class X)
- B3GALT5 (beta-1,3-galactosyltransferase 5)
- PIGW (phosphatidylinositol glycan anchor biosynthesis class W)
- B3GNT5 (UDP-GlcNAc:betaGal beta-1,3-N-acetylglucosaminyltransferase 5)
- PIGT (phosphatidylinositol glycan anchor biosynthesis class T)
